chemical compound accumulation: increased (alanine)
Saccharomyces cerevisiae S288C, Saccharomyces Genome Database phenotype annotations

Parent terms: is a chemical compound accumulation: increased

Genes whose perturbation gives this phenotype (351):
- ABF2: null, systematic mutation set PMID:27693354
- ACO2 (aconitate hydratase ACO2): null, systematic mutation set PMID:27693354
- ADA2: null, systematic mutation set PMID:27693354
- ADH3: null, systematic mutation set PMID:27693354
- ADH5: null, systematic mutation set PMID:27693354
- ADK1: null, systematic mutation set PMID:27693354
- AIM22: null, systematic mutation set PMID:27693354
- AIM39: null, systematic mutation set PMID:27693354
- ALD6: null, systematic mutation set PMID:27693354
- ALG3 (dolichyl-P-Man:Man(5)GlcNAc(2)-PP-dolichol alpha-1,3-mannosyltransferase): null, systematic mutation set PMID:27693354
- ALT1: null, classical genetics, 2% glucose, significantly increased relative to wt; 59.7% PMID:23527786; null, classical genetics, caloric restriction by glucose reduction (0.5%), significantly increased relative to wt; 176.1% PMID:23527786
- ARP1: null, systematic mutation set PMID:27693354
- ARP8: null, systematic mutation set PMID:27693354
- ATG21: null, systematic mutation set PMID:27693354
- ATG36: null, systematic mutation set PMID:27693354
- ATP10: null, systematic mutation set PMID:27693354
- ATP11: null, systematic mutation set PMID:27693354
- ATP12: null, systematic mutation set PMID:27693354
- ATP23: null, systematic mutation set PMID:27693354
- ATP7: null, systematic mutation set PMID:27693354
- AVT3: null, systematic mutation set PMID:27693354
- BCH2: null, systematic mutation set PMID:27693354
- BEM2: null, systematic mutation set PMID:27693354
- BOL3: null, systematic mutation set PMID:27693354
- BRO1: null, systematic mutation set PMID:27693354
- BUB1: null, systematic mutation set PMID:27693354
- BUD14: null, systematic mutation set PMID:27693354
- BUD19: null, systematic mutation set PMID:27693354
- BUD28: null, systematic mutation set PMID:27693354
- CCZ1 (Ccz1p): null, systematic mutation set PMID:27693354
- CEM1: null, systematic mutation set PMID:27693354
- CGR1: null, systematic mutation set PMID:27693354
- CLB2: null, systematic mutation set PMID:27693354
- COQ6: null, systematic mutation set PMID:27693354
- COX20: null, systematic mutation set PMID:27693354
- CRD1: null, classical genetics, intracellular levels of alanine increased by 14.95% relative to wt PMID:31672571
- CSR2: null, systematic mutation set PMID:27693354
- CTF18: null, systematic mutation set PMID:27693354
- DBF2: null, systematic mutation set PMID:27693354
- DBP3: null, systematic mutation set PMID:27693354
- DEF1: null, systematic mutation set PMID:27693354
- DOA4: null, systematic mutation set PMID:27693354
- DUF1: null, systematic mutation set PMID:27693354
- EAF7: null, systematic mutation set PMID:27693354
- EAP1: null, systematic mutation set PMID:27693354
- ECM31: null, systematic mutation set PMID:27693354
- EGO2 (Ego2p): null, systematic mutation set PMID:27693354
- ELM1: null, systematic mutation set PMID:27693354
- ELO2: null, systematic mutation set PMID:27693354
- EMI1: null, systematic mutation set PMID:27693354
- ERJ5: null, systematic mutation set PMID:27693354
- ERV15: null, systematic mutation set PMID:27693354
- EST1: null, systematic mutation set PMID:27693354
- FAB1: null, systematic mutation set PMID:27693354
- FDO1: null, systematic mutation set PMID:27693354
- FIN1: null, systematic mutation set PMID:27693354
- FLX1: null, systematic mutation set PMID:27693354
- FUI1: null, systematic mutation set PMID:27693354
- FUM1: null, systematic mutation set PMID:27693354
- FYV5: null, systematic mutation set PMID:27693354
- GCR2: null, systematic mutation set PMID:27693354
- GCV3: null, systematic mutation set PMID:27693354
- GEP4: null, systematic mutation set PMID:27693354
- GET1: null, systematic mutation set PMID:27693354
- GIN4: null, systematic mutation set PMID:27693354
- GPM2: null, systematic mutation set PMID:27693354
- GPP1: null, systematic mutation set PMID:27693354
- GRR1: null, systematic mutation set PMID:27693354
- GSF2: null, systematic mutation set PMID:27693354
- GSH2: null, systematic mutation set PMID:27693354
- GTR1: null, systematic mutation set PMID:27693354; null, classical genetics, high pressure (25MPa), null mutant dramatically and selectively increases the levels of alanine at high pressure PMID:32801125
- HAP5: null, systematic mutation set PMID:27693354
- HCR1: null, systematic mutation set PMID:27693354
- HDA1: null, systematic mutation set PMID:27693354
- HDA2: null, systematic mutation set PMID:27693354
- HDA3: null, systematic mutation set PMID:27693354
- HFA1: null, systematic mutation set PMID:27693354
- HIT1: null, systematic mutation set PMID:27693354
- HMO1: null, systematic mutation set PMID:27693354
- HOC1: null, systematic mutation set PMID:27693354
- HOS4: null, systematic mutation set PMID:27693354
- HOT1: null, systematic mutation set PMID:27693354
- HSP12: null, systematic mutation set PMID:27693354
- HTD2: null, systematic mutation set PMID:27693354
- HTL1: null, systematic mutation set PMID:27693354
- HUR1: null, systematic mutation set PMID:27693354
- ICS3: null, systematic mutation set PMID:27693354
- IES6: null, systematic mutation set PMID:27693354
- ILV6: null, systematic mutation set PMID:27693354
- IMG1: null, systematic mutation set PMID:27693354
- INA17: null, systematic mutation set PMID:27693354
- IPK1: null, systematic mutation set PMID:27693354
- IRC19: null, systematic mutation set PMID:27693354
- ITC1: null, systematic mutation set PMID:27693354
- JEM1: null, systematic mutation set PMID:27693354
- KAP120: null, systematic mutation set PMID:27693354
- KAP123: null, systematic mutation set PMID:27693354
- KCS1: null, systematic mutation set PMID:27693354
- KEX2 (kexin KEX2): null, systematic mutation set PMID:27693354
- KTI12: null, systematic mutation set PMID:27693354
- LAG2: null, systematic mutation set PMID:27693354
- LEU3: null, systematic mutation set PMID:27693354
- LIP2: null, systematic mutation set PMID:27693354
- LOC1: null, systematic mutation set PMID:27693354
- LPD1: null, systematic mutation set PMID:27693354
- LRP1: null, systematic mutation set PMID:27693354
- LST4: null, systematic mutation set PMID:27693354
- LST7: null, systematic mutation set PMID:27693354
- LTV1: null, systematic mutation set PMID:27693354
- MAL32: null, systematic mutation set PMID:27693354
- MAP1 (methionine aminopeptidase MAP1): null, systematic mutation set PMID:27693354
- MCH5: null, systematic mutation set PMID:27693354
- MCK1: null, systematic mutation set PMID:27693354
- MDJ1: null, systematic mutation set PMID:27693354
- MDM10: null, systematic mutation set PMID:27693354
- MEH1: null, systematic mutation set PMID:27693354; null, classical genetics, high pressure (25MPa), null mutant dramatically and selectively increases the levels of alanine at high pressure PMID:32801125
- MET2: null, systematic mutation set PMID:27693354
- MIP1: null, systematic mutation set PMID:27693354
- MIR1: null, systematic mutation set PMID:27693354
- MMO1: null, systematic mutation set PMID:27693354
- MON1: null, systematic mutation set PMID:27693354
- MOT2: null, systematic mutation set PMID:27693354
- MPC3: null, systematic mutation set PMID:27693354
- MRF1: null, systematic mutation set PMID:27693354
- MRP21 (mitochondrial 37S ribosomal protein bS21m MRP21): null, systematic mutation set PMID:27693354
- MRP4: null, systematic mutation set PMID:27693354
- MRPL15: null, systematic mutation set PMID:27693354
- MRPL16: null, systematic mutation set PMID:27693354
- MRPL3: null, systematic mutation set PMID:27693354
- MRPL32 (mitochondrial 54S ribosomal protein bL32m MRPL32): null, systematic mutation set PMID:27693354
- MRPL35: null, systematic mutation set PMID:27693354
- MRPL4: null, systematic mutation set PMID:27693354
- MRPL51: null, systematic mutation set PMID:27693354
- MRPL9: null, systematic mutation set PMID:27693354
- MRPS16: null, systematic mutation set PMID:27693354
- MRPS35: null, systematic mutation set PMID:27693354
- MRPS5: null, systematic mutation set PMID:27693354
- MRPS8: null, systematic mutation set PMID:27693354
- MSH1: null, systematic mutation set PMID:27693354
- MSH6: null, systematic mutation set PMID:27693354
- MSN5: null, systematic mutation set PMID:27693354
- MSS116: null, systematic mutation set PMID:27693354
- MST1: null, systematic mutation set PMID:27693354
- MTC5: null, systematic mutation set PMID:27693354
- MTG1 (putative GTPase MTG1): null, systematic mutation set PMID:27693354
- MTM1: null, systematic mutation set PMID:27693354
- MUD2: null, systematic mutation set PMID:27693354
- NCL1: null, systematic mutation set PMID:27693354
- NFU1: null, systematic mutation set PMID:27693354
- NIP100: null, systematic mutation set PMID:27693354
- NPL3: null, systematic mutation set PMID:27693354
- NRG2: null, systematic mutation set PMID:27693354
- NUM1: null, systematic mutation set PMID:27693354
- OAC1 (Oac1p): null, systematic mutation set PMID:27693354
- OCA1: null, systematic mutation set PMID:27693354
- OCT1: null, systematic mutation set PMID:27693354
- OPI8: null, systematic mutation set PMID:27693354
- PAR32: null, systematic mutation set PMID:27693354
- PCL7: null, systematic mutation set PMID:27693354
- PCP1: null, systematic mutation set PMID:27693354
- PCS60: null, systematic mutation set PMID:27693354
- PDA1: null, systematic mutation set PMID:27693354
- PDB1: null, systematic mutation set PMID:27693354
- PDR18: null, systematic mutation set PMID:27693354
- PDR3: null, systematic mutation set PMID:27693354
- PDX1: null, systematic mutation set PMID:27693354
- PEP12: null, systematic mutation set PMID:27693354
- PEP4: null, systematic mutation set PMID:27693354
- PEP7: null, systematic mutation set PMID:27693354
- PET100: null, systematic mutation set PMID:27693354
- PET112: null, systematic mutation set PMID:27693354
- PET130: null, systematic mutation set PMID:27693354
- PEX1: null, systematic mutation set PMID:27693354
- PEX10: null, systematic mutation set PMID:27693354
- PEX12: null, systematic mutation set PMID:27693354
- PEX13: null, systematic mutation set PMID:27693354
- PEX14: null, systematic mutation set PMID:27693354
- PEX19: null, systematic mutation set PMID:27693354
- PEX2: null, systematic mutation set PMID:27693354
- PEX3: null, systematic mutation set PMID:27693354
- PEX4: null, systematic mutation set PMID:27693354
- PEX5: null, systematic mutation set PMID:27693354
- PEX6: null, systematic mutation set PMID:27693354
- PEX8 (Pex8p): null, systematic mutation set PMID:27693354
- PFK1: null, systematic mutation set PMID:27693354
- PHO80: null, systematic mutation set PMID:27693354
- PHO85: null, systematic mutation set PMID:27693354
- PIB2: null, systematic mutation set PMID:27693354; null, classical genetics, high pressure (25MPa), null mutant dramatically and selectively increases the levels of alanine at high pressure PMID:32801125
- PIM1: null, systematic mutation set PMID:27693354
- PMR1: null, systematic mutation set PMID:27693354
- PMS1: null, systematic mutation set PMID:27693354
- POP2: null, systematic mutation set PMID:27693354
- PPM1: null, systematic mutation set PMID:27693354
- PRS3: null, systematic mutation set PMID:27693354
- PRX1: null, systematic mutation set PMID:27693354
- PTC6: null, systematic mutation set PMID:27693354
- RAD23: null, systematic mutation set PMID:27693354
- RAI1: null, systematic mutation set PMID:27693354
- REV1: null, systematic mutation set PMID:27693354
- REX2: null, systematic mutation set PMID:27693354
- RGT1: null, systematic mutation set PMID:27693354
- RPA34: null, systematic mutation set PMID:27693354
- RPL11B: null, systematic mutation set PMID:27693354
- RPL12A (60S ribosomal protein uL11 RPL12A): null, systematic mutation set PMID:27693354
- RPL13B: null, systematic mutation set PMID:27693354
- RPL16B: null, systematic mutation set PMID:27693354
- RPL19A: null, systematic mutation set PMID:27693354
- RPL20A: null, systematic mutation set PMID:27693354
- RPL21A: null, systematic mutation set PMID:27693354
- RPL21B: null, systematic mutation set PMID:27693354
- RPL23A: null, systematic mutation set PMID:27693354
- RPL24A: null, systematic mutation set PMID:27693354
- RPL31A: null, systematic mutation set PMID:27693354
- RPL34B: null, systematic mutation set PMID:27693354
- RPL35A: null, systematic mutation set PMID:27693354
- RPL37B: null, systematic mutation set PMID:27693354
- RPL43A: null, systematic mutation set PMID:27693354
- RPL8A: null, systematic mutation set PMID:27693354
- RPL9B: null, systematic mutation set PMID:27693354
- RPP1A: null, systematic mutation set PMID:27693354
- RPP1B: null, systematic mutation set PMID:27693354
- RPP2B: null, systematic mutation set PMID:27693354
- RPS0A: null, systematic mutation set PMID:27693354
- RPS21B: null, systematic mutation set PMID:27693354
- RRG1: null, systematic mutation set PMID:27693354
- RRP8: null, systematic mutation set PMID:27693354
- RSA1: null, systematic mutation set PMID:27693354
- RSC1: null, systematic mutation set PMID:27693354
- RSM18: null, systematic mutation set PMID:27693354
- RSM23: null, systematic mutation set PMID:27693354
- RTC1: null, systematic mutation set PMID:27693354
- RTG2: null, systematic mutation set PMID:27693354
- RTG3: null, systematic mutation set PMID:27693354
- SAM37: null, systematic mutation set PMID:27693354
- SAP190: null, systematic mutation set PMID:27693354
- SEF1: null, systematic mutation set PMID:27693354
- SEH1: null, systematic mutation set PMID:27693354
- SGF29: null, systematic mutation set PMID:27693354
- SGF73 (deubiquitination module subunit SGF73): null, systematic mutation set PMID:27693354
- SIC1 (cyclin-dependent protein serine/threonine kinase inhibiting protein SIC1): null, systematic mutation set PMID:27693354
- SIL1: null, systematic mutation set PMID:27693354
- SKP2 (putative SCF ubiquitin ligase complex subunit SKP2): null, systematic mutation set PMID:27693354
- SKY1: null, systematic mutation set PMID:27693354
- SLM4: null, systematic mutation set PMID:27693354
- SLX9: null, systematic mutation set PMID:27693354
- SNF6: null, systematic mutation set PMID:27693354
- SNX4: null, systematic mutation set PMID:27693354
- SOD1: null, classical genetics PMID:27656112
- SOD2: null, systematic mutation set PMID:27693354
- SOH1: null, systematic mutation set PMID:27693354
- SOL3: null, systematic mutation set PMID:27693354
- SPC2: null, systematic mutation set PMID:27693354
- SPO19: null, systematic mutation set PMID:27693354
- SPT10: null, systematic mutation set PMID:27693354
- SPT3: null, systematic mutation set PMID:27693354
- SPT8: null, systematic mutation set PMID:27693354
- SRP40: null, systematic mutation set PMID:27693354
- SSU1: null, systematic mutation set PMID:27693354
- SSZ1: null, systematic mutation set PMID:27693354
- SUS1: null, systematic mutation set PMID:27693354
- SVS1: null, systematic mutation set PMID:27693354
- SWA2: null, systematic mutation set PMID:27693354
- SWD3: null, systematic mutation set PMID:27693354
- TAF14: null, systematic mutation set PMID:27693354
- TCO89: null, systematic mutation set PMID:27693354
- TDA3: null, systematic mutation set PMID:27693354
- TEA1 (Tea1p): null, systematic mutation set PMID:27693354
- TMA108: null, systematic mutation set PMID:27693354
- TMA23: null, systematic mutation set PMID:27693354
- TOM5: null, systematic mutation set PMID:27693354
- TOP1: null, systematic mutation set PMID:27693354
- TOR1: null, classical genetics, high pressure (25MPa), null mutant dramatically and selectively increases the levels of alanine at high pressure PMID:32801125
- TOS1: null, systematic mutation set PMID:27693354
- TRM44: null, systematic mutation set PMID:27693354
- TSR2 (Tsr2p): null, systematic mutation set PMID:27693354
- TSR3: null, systematic mutation set PMID:27693354
- UAF30: null, systematic mutation set PMID:27693354
- UBA3: null, systematic mutation set PMID:27693354
- UBC4: null, systematic mutation set PMID:27693354
- UBP13: null, systematic mutation set PMID:27693354
- UBP3: null, systematic mutation set PMID:27693354
- UBX4: null, systematic mutation set PMID:27693354
- UGO1: null, systematic mutation set PMID:27693354
- UNG1: null, systematic mutation set PMID:27693354
- URE2 (glutathione peroxidase): null, systematic mutation set PMID:27693354
- USV1: null, systematic mutation set PMID:27693354
- VAC14: null, systematic mutation set PMID:27693354
- VAC8: null, systematic mutation set PMID:27693354
- VAM3: null, systematic mutation set PMID:27693354
- VAM7: null, systematic mutation set PMID:27693354
- VID28: null, systematic mutation set PMID:27693354
- VIP1: null, systematic mutation set PMID:27693354
- VPH1 (H(+)-transporting V0 sector ATPase subunit a): null, systematic mutation set PMID:27693354
- VPS17: null, systematic mutation set PMID:27693354
- VPS20: null, systematic mutation set PMID:27693354
- VPS21: null, systematic mutation set PMID:27693354
- VPS24: null, systematic mutation set PMID:27693354
- VPS27 (ESCRT-0 subunit protein VPS27): null, systematic mutation set PMID:27693354
- VPS3: null, systematic mutation set PMID:27693354
- VPS41: null, systematic mutation set PMID:27693354
- VPS52: null, systematic mutation set PMID:27693354
- VPS61: null, systematic mutation set PMID:27693354
- VPS63 (Vps63p): null, systematic mutation set PMID:27693354
- VPS64: null, systematic mutation set PMID:27693354
- VPS8: null, systematic mutation set PMID:27693354
- YBL012C: null, systematic mutation set PMID:27693354
- YBR085C-A: null, systematic mutation set PMID:27693354
- YBR174C: null, systematic mutation set PMID:27693354
- YBR197C: null, systematic mutation set PMID:27693354
- YBR221W-A (uncharacterized protein): null, systematic mutation set PMID:27693354
- YBR284W (metallo-dependent hydrolase superfamily protein): null, systematic mutation set PMID:27693354
- YDC1: null, systematic mutation set PMID:27693354
- YDJ1: null, systematic mutation set PMID:27693354
- YDL118W: null, systematic mutation set PMID:27693354
- YDL172C: null, systematic mutation set PMID:27693354
- YDR042C: null, systematic mutation set PMID:27693354
- YDR149C: null, systematic mutation set PMID:27693354
- YGL041C-B: null, systematic mutation set PMID:27693354
- YGL072C: null, systematic mutation set PMID:27693354
- YGL152C: null, systematic mutation set PMID:27693354
- YGL188C-A: null, systematic mutation set PMID:27693354
- YGL218W: null, systematic mutation set PMID:27693354
- YGR064W: null, systematic mutation set PMID:27693354
- YIA6: null, systematic mutation set PMID:27693354
- YIG1: null, systematic mutation set PMID:27693354
- YIL028W: null, systematic mutation set PMID:27693354
- YJL211C: null, systematic mutation set PMID:27693354
- YME1: null, systematic mutation set PMID:27693354
- YMR031W-A: null, systematic mutation set PMID:27693354
- YMR084W: null, systematic mutation set PMID:27693354
- YMR141C: null, systematic mutation set PMID:27693354
- YMR158W-B: null, systematic mutation set PMID:27693354
- YMR173W-A: null, systematic mutation set PMID:27693354
- YNL184C: null, systematic mutation set PMID:27693354
- YNL198C: null, systematic mutation set PMID:27693354
- YNL226W: null, systematic mutation set PMID:27693354
- YNL235C: null, systematic mutation set PMID:27693354
- YNR005C: null, systematic mutation set PMID:27693354
- YOL024W: null, systematic mutation set PMID:27693354
- YOL037C: null, systematic mutation set PMID:27693354
- YOL050C: null, systematic mutation set PMID:27693354
- YOR309C: null, systematic mutation set PMID:27693354
- YPL062W: null, systematic mutation set PMID:27693354
- YPL080C: null, systematic mutation set PMID:27693354
- YPL114W: null, systematic mutation set PMID:27693354
- YPL162C (uncharacterized protein): null, systematic mutation set PMID:27693354
- YPL229W: null, systematic mutation set PMID:27693354
- YPT10: null, systematic mutation set PMID:27693354
- YPT7: null, systematic mutation set PMID:27693354
- YTA12: null, systematic mutation set PMID:27693354
- ZRT3: null, systematic mutation set PMID:27693354
